Organism: Homo sapiens
Source: Harmonizome dataset GeneRIF Biological Term Annotations
Set type: biological term
Association: gene-biological term associations from literature-supported statements describing functions of genes
Measurement: association by literature curation

Genes (73):
- PTPRE (protein tyrosine phosphatase receptor type E)
- TNFRSF10D (TNF receptor superfamily member 10d)
- RAB2A (RAB2A, member RAS oncogene family)
- MOG (myelin oligodendrocyte glycoprotein)
- CNP (2',3'-cyclic nucleotide 3' phosphodiesterase)
- HDAC1 (histone deacetylase 1)
- NGFR (nerve growth factor receptor)
- CXCR2 (C-X-C motif chemokine receptor 2)
- AQP4 (aquaporin 4)
- SEMA4D (semaphorin 4D)
- GFAP (glial fibrillary acidic protein)
- CSPG4 (chondroitin sulfate proteoglycan 4)
- TALDO1 (transaldolase 1)
- SLC38A1 (solute carrier family 38 member 1)
- NTF3 (neurotrophin 3)
- MAP1LC3A (microtubule associated protein 1 light chain 3 alpha)
- ADAM12 (ADAM metallopeptidase domain 12)
- CNR1 (cannabinoid receptor 1)
- OPRM1 (opioid receptor mu 1)
- MTOR (mechanistic target of rapamycin kinase)
- TPPP (tubulin polymerization promoting protein)
- TLR3 (toll like receptor 3)
- SMARCA4 (SWI/SNF related BAF chromatin remodeling complex subunit ATPase 4)
- SMPD2 (sphingomyelin phosphodiesterase 2)
- NFIA (nuclear factor I A)
- MAPT (microtubule associated protein tau)
- GJB1 (gap junction protein beta 1)
- KCNJ10 (potassium inwardly rectifying channel subfamily J member 10)
- FYN (FYN proto-oncogene, Src family tyrosine kinase)
- GJC3 (gap junction protein gamma 3)
- TNF (tumor necrosis factor)
- TNFRSF10C (TNF receptor superfamily member 10c)
- FOXO1 (forkhead box O1)
- TNFRSF10B (TNF receptor superfamily member 10b)
- TNFRSF10A (TNF receptor superfamily member 10a)
- BDNF (brain derived neurotrophic factor)
- TNFRSF1B (TNF receptor superfamily member 1B)
- TNFRSF19 (TNF receptor superfamily member 19)
- OLIG2 (oligodendrocyte transcription factor 2)
- ABCA8 (ATP binding cassette subfamily A member 8)
- PLP1 (proteolipid protein 1)
- OCLN (occludin)
- TCF7L2 (transcription factor 7 like 2)
- POU5F1 (POU class 5 homeobox 1)
- LINGO1 (leucine rich repeat and Ig domain containing 1)
- PTPN11 (protein tyrosine phosphatase non-receptor type 11)
- PHB1 (prohibitin 1)
- ARHGAP32 (Rho GTPase activating protein 32)
- TNFSF10 (TNF superfamily member 10)
- ASCL1 (achaete-scute family bHLH transcription factor 1)
- CEACAM1 (CEA cell adhesion molecule 1)
- CIC (capicua transcriptional repressor)
- CXCL1 (C-X-C motif chemokine ligand 1)
- SNCA (synuclein alpha)
- ABCD1 (ATP binding cassette subfamily D member 1)
- JAG1 (jagged canonical Notch ligand 1)
- ERMN (ermin)
- FUBP1 (far upstream element binding protein 1)
- OLIG1 (oligodendrocyte transcription factor 1)
- FAS (Fas cell surface death receptor)
- SRXN1 (sulfiredoxin 1)
- DISC1 (DISC1 scaffold protein)
- TP53 (tumor protein p53)
- BAX (BCL2 associated X, apoptosis regulator)
- GAS6 (growth arrest specific 6)
- QKI (QKI, KH domain containing RNA binding)
- GZMB (granzyme B)
- PPP1R1B (protein phosphatase 1 regulatory inhibitor subunit 1B)
- GJC2 (gap junction protein gamma 2)
- LIF (LIF interleukin 6 family cytokine)
- DDX54 (DEAD-box helicase 54)
- GPX1 (glutathione peroxidase 1)
- GRM1 (glutamate metabotropic receptor 1)

Gene list: oligodendrocytes
